Gene set: RSC2
Organism: Saccharomyces cerevisiae
Source: YeastEnrichr library PPI Hubs BioGRID 2018
Set type: interaction partners of the named gene

Genes (52):
- ARP7 (Arp7p)
- ARP9 (Arp9p)
- CCR4 (CCR4-NOT core exoribonuclease subunit CCR4)
- CDC24 (Rho family guanine nucleotide exchange factor CDC24)
- CDC5 (polo kinase CDC5)
- CMR1 (Cmr1p)
- CSE4 (centromeric DNA-binding histone H3-like protein CSE4)
- DHH1 (DExD/H-box ATP-dependent RNA helicase DHH1)
- DSN1 (MIND complex subunit DSN1)
- HHF1 (histone H4)
- HHF2 (histone H4)
- HHT1 (histone H3)
- HHT2 (histone H3)
- HSP104 (chaperone ATPase HSP104)
- HTA1 (histone H2A)
- HTA2 (histone H2A)
- HTB1 (histone H2B)
- HTL1 (Htl1p)
- ISW1 (chromatin-remodeling ATPase ISW1)
- MED7 (mediator complex subunit MED7)
- MPT5 (Mpt5p)
- MRE11 (MRX complex nuclease subunit)
- MUD2 (Mud2p)
- NHP10 (Nhp10p)
- NPL6 (Npl6p)
- PCL9 (Pcl9p)
- PUF3 (mRNA-binding protein PUF3)
- RAD59 (Rad59p)
- REB1 (DNA-binding protein REB1)
- RFX1 (Rfx1p)
- RPC82 (DNA-directed RNA polymerase III subunit C82)
- RSC1 (RSC subunit protein RSC1)
- RSC2 (Rsc2p)
- RSC3 (Rsc3p)
- RSC30 (Rsc30p)
- RSC4 (Rsc4p)
- RSC58 (Rsc58p)
- RSC6 (Rsc6p)
- RSC8 (Rsc8p)
- RSC9 (Rsc9p)
- RTT102 (Rtt102p)
- SFH1 (Sfh1p)
- SPT10 (Spt10p)
- SPT15 (TATA-binding protein)
- SPT16 (chromatin-remodeling protein SPT16)
- SSA1 (Hsp70 family ATPase SSA1)
- SSA2 (Hsp70 family chaperone SSA2)
- SSB1 (Hsp70 family ATPase SSB1)
- SSB2 (Hsp70 family ATPase SSB2)
- STH1 (RSC chromatin remodeling complex ATPase subunit STH1)
- YKL091C (phosphatidylinositol/phosphatidylcholine-binding protein)
- YTA7 (chromatin segregase YTA7)
